microRNA set: cell adhesion mediator activity (GO:0098631)
Species: Homo sapiens
Database: miEAA, GO Annotations indirect mature

microRNAs (111):
- hsa-miR-335-3p
- hsa-miR-519d-5p
- hsa-miR-186-5p
- hsa-miR-3127-5p
- hsa-miR-6504-3p
- hsa-miR-5694
- hsa-miR-155-5p
- hsa-miR-4438
- hsa-miR-6769b-3p
- hsa-miR-940
- hsa-miR-7151-3p
- hsa-miR-6893-5p
- hsa-miR-3658
- hsa-miR-3613-3p
- hsa-miR-548am-3p
- hsa-miR-3671
- hsa-miR-6808-5p
- hsa-miR-452-3p
- hsa-miR-22-5p
- hsa-miR-126-3p
- hsa-miR-200a-3p
- hsa-miR-506-5p
- hsa-miR-6856-3p
- hsa-miR-136-5p
- hsa-miR-3529-3p
- hsa-miR-650
- hsa-miR-4257
- hsa-miR-190a-3p
- hsa-miR-1206
- hsa-miR-548aj-3p
- hsa-miR-433-3p
- hsa-miR-4677-5p
- hsa-miR-23b-3p
- hsa-miR-5701
- hsa-miR-5700
- hsa-miR-4262
- hsa-miR-3183
- hsa-miR-1298-5p
- hsa-miR-1827
- hsa-miR-6884-3p
- hsa-miR-302f
- hsa-miR-550a-3-5p
- hsa-miR-5094
- hsa-miR-1271-3p
- hsa-miR-1910-3p
- hsa-miR-6759-3p
- hsa-miR-4252
- hsa-miR-548j-3p
- hsa-miR-2116-5p
- hsa-miR-4270
- hsa-miR-548x-3p
- hsa-miR-6754-5p
- hsa-miR-181c-5p
- hsa-miR-3678-3p
- hsa-miR-587
- hsa-miR-96-3p
- hsa-miR-3145-5p
- hsa-miR-15a-3p
- hsa-miR-548ae-3p
- hsa-miR-4683
- hsa-miR-5011-5p
- hsa-miR-6516-5p
- hsa-miR-7160-5p
- hsa-miR-4722-5p
- hsa-miR-3612
- hsa-miR-4704-3p
- hsa-miR-627-3p
- hsa-miR-548aq-3p
- hsa-miR-6844
- hsa-miR-211-3p
- hsa-miR-550a-5p
- hsa-miR-5092
- hsa-miR-6074
- hsa-miR-1273h-3p
- hsa-miR-1277-5p
- hsa-miR-4529-5p
- hsa-miR-181a-5p
- hsa-miR-6853-3p
- hsa-miR-23c
- hsa-miR-107
- hsa-miR-3929
- hsa-miR-4649-3p
- hsa-miR-7110-3p
- hsa-miR-6845-3p
- hsa-miR-4441
- hsa-miR-1247-3p
- hsa-miR-3691-3p
- hsa-miR-23a-3p
- hsa-miR-6884-5p
- hsa-miR-181d-5p
- hsa-miR-6511a-5p
- hsa-miR-377-5p
- hsa-miR-2467-3p
- hsa-miR-4433a-3p
- hsa-miR-181b-5p
- hsa-miR-455-3p
- hsa-miR-4768-3p
- hsa-miR-6086
- hsa-miR-6507-5p
- hsa-miR-4478
- hsa-miR-548ah-3p
- hsa-miR-665
- hsa-miR-6888-5p
- hsa-miR-130a-5p
- hsa-miR-7154-5p
- hsa-miR-6807-5p
- hsa-miR-6499-3p
- hsa-miR-219b-3p
- hsa-miR-485-5p
- hsa-miR-4723-3p
- hsa-miR-27a-5p
